Organism: Homo sapiens
Source: Harmonizome dataset GDSC Cell Line Gene Expression Profiles
Set type: cell line
Association: gene-cell line associations by differential expression of gene across cell lines
Measurement: gene expression by microarray

High expression (415):
TBC1D5, NCR3, LIG1, GPI, DHX34, CD6, NCKIPSD, PER1, P2RY10, ACAP1, RAB8B, SERTAD2, TNFAIP3, HILPDA, NUP43, IL2RG, SLFN12, APBA3, MKI67, GPATCH1, RANGRF, MEF2D, TAF9B, MAP3K10, CDC14A,
PFN1, KDM4B, CD247, PSMB1, SF3B5, RNF167, PLCXD1, DDIT4, BLM, CYSLTR1, ENO1, GZMK, HK1, CD5, COX10, SNRPA, ACTA2, ALDOC, GZMM, PPP2R5D, LIG3, WTAP, RPA1, GRIP2, BCL2L11,
SPOCK2, ACTG2, KCND1, COTL1, PPIH, COIL, TBP, IL16, SMARCAL1, MIF, MATK, TRAC, RUNX3, IKZF5, NSMF, FDFT1, DENND1C, NCR2, CDC42SE2, SREBF2, PGK1, CRNN, IGFBP2, PCMT1, HSP90AB1,
ACTG1, ALDOA, KCNMB1, DARS1, ICOSLG, ZBTB25, PARP16, ICAM3, UNC119, LTB, DDX50, SEPTIN9, MCM2, UBOX5, SPAG7, IL9R, RIN3, TRAPPC6A, AGAP4, IL2, NFKB2, MED12, GNB1L, UBASH3A, STK17A,
TIPRL, FBXO46, PPP2R2D, ANP32B, MYLIP, PHF3, ZFP36L2, TFDP2, TSPO2, CLPP, WAS, EBP, RYBP, DLG4, CORO1A, CEP135, SNRPB, RGS16, CLIP2, JMJD6, TDP1, SF3A1, MDC1, ARHGAP10, XPO6,
SRF, CLK3, CYLD, RNF126, AIP, SNRPD1, GNLY, STAMBPL1, HNRNPL, POLD1, NELFA, DNMT1, GABRR2, BUB3, GRK3, CYTH4, MDH2, ITPK1, MCM7, PELP1, TFB1M, SMG7, ZNF451, IKBKE, NCAPD2,
AMPD2, TNFRSF11A, NELFB, NOP53, NLE1, PEX3, CXCR4, TRRAP, EEIG1, CSNK1G2, TRAF2, PLAUR, KALRN, SF3A2, SFI1, CCL5, RGS1, SEMA4D, ITM2A, PDS5A, ZDHHC18, POLR2E, DVL2, PRPF8, STK17B,
MKNK2, HDAC7, DNAJB1, RAD52, LDHA, ANAPC2, SSNA1, CTSW, SLC2A3, SNAPC4, NAT10, TBX19, ASCC1, MCM3, ARHGAP15, KIR3DL2, PLK1, MSMO1, NSUN5, WEE1, C1QBP, PRF1, CRTC3, THOP1, KIR2DS2,
PTP4A3, BICRA, CBX8, ATIC, DOK2, IFNG, HMGCS1, NUP188, PTBP1, FANCI, ITK, P2RX5, MCM5, AKAP3, ABCC10, CCNA2, RBM15, THYN1, CSK, PRG2, POU3F3, MATN4, PFKFB4, WT1-AS, TMC6,
EIF2B5, HSPA1B, CKS2, FBL, P4HA1, SQLE, PVRIG, PRKN, WT1, TGIF2, DENND1A, EYA3, RNF125, RRM2, NEIL3, RAB33A, CILP, TRAF1, YJU2, MAP3K4, KIR3DL3, LOC647070, LIPE, MCM6, RACGAP1,
MRM3, CSF2RB, PSD4, CCDC28A, MMP20, USP36, IL32, KIR2DS5, PFKFB3, MRPL4, ALG13, ABRAXAS2, NUDCD3, DUT, ZAP70, WSB1, GZMA, KDM3A, VGLL4, HCLS1, GMEB1, RASSF2, LPAR6, AURKB, CDRT4,
AGO2, CORO1B, APOL5, REPS1, NEDD4L, GTPBP6, PLCG1, CSGALNACT2, GUCY2F, ORC1, SNRPD2, SMG6, L1CAM, CD69, EPHB6, SH2D3C, SBF1, NAPA, ADORA2A, GTPBP1, NPHP4, ITGB2, NGLY1, ORAI2, LAT,
SLIT1, HIVEP2, DYNC2I1, PARN, LRCH4, TPI1, HS3ST3B1, ARHGEF18, SLC6A12, IFT122, HLA-DRB4, CRELD2, ARHGAP45, ELAC2, TTLL3, MLX, GYPE, SGF29, HPCAL1, WDTC1, CABIN1, GTF2F1, SCAF8, MDH1, ITGAL,
PIP4K2A, NPTX1, ACLY, HDHD5, GPSM3, CDT1, IL10, ASIC1, MAPRE1, MCTP2, MRPS2, VAV1, TEX264, GAS7, NFATC3, HLA-DRB6, CALM3, TRAPPC8, SNRPD3, POLR2H, SMARCC1, NCOA2, CXCR3, TAB2, CD3D,
GMFG, UXT, TRA, RHOH, SLCO4A1, HCFC1, RELB, ANKZF1, MKS1, EGR4, ME2, LSM7, NMT1, IRAK4, DNASE1, TMA7, TRA2A, ARHGEF1, USP20, SET, TENT5C, NDEL1, UBE2C, SYNGR2, CD96,
SEPTIN7, LTA, MAGEB1, RAB4B, NUP62, NUP58, U2SURP, FGF8, KCTD13, HSD17B7, FAS, LINS1, CCDC28B, CFP, FLJ11710, BCAT2, LAS1L, LOC81691, SIT1, CD3E, XAB2, ACTR8, MKRN1, IL23A, CHST5,
COX15, KIF2C, KAT7, PUS7, PEX6, PLCB2, NDST2, MRPL16, PANK2, ACADVL, KPTN, ABHD17A, HIC1, RALY, CXXC1

Low expression (257):
NUP42 CUEDC2 STRAP SMUG1 CASK BCL2L2 GALNT10 TARS1 GMFB APPL2 DERA UNC50 ASNSD1 ZNF106 ECI1 SCFD1 PGM3 ZMPSTE24 FBXL15 GDE1 PAIP1 MID1 TNFAIP1 ZNF20 STEAP3
DYNLL1 REEP5 MGAT4B DIP2C MCFD2 SIK2 ADAM9 ACTR10 UBE2W SRSF5 CNOT4 CGRRF1 MED21 FAM32A ETF1 ZNF200 HIBCH ERGIC2 SLC28A1 AGMAT VCP SNX24 KDELR2 ARF4 SCMH1
BMP6 EIF5 CUL3 PKD2 TOB1 CYB5R2 RALGAPB PDIA3 ARHGEF10L GRM6 ARHGEF10 CLEC16A PTS NFIB ZNF35 ZBTB39 CTPS2 NAA35 RNF130 MAP4K5 TPBG FLJ42627 USP46 PLCE1 CUL5
SLC2A3P1 KIF5B GOLGA1 FCGR2C SPHK1 MTMR11 RBM12 PANK3 TM7SF3 GORASP2 UCHL5 PSMA3 MGLL PPP4R1 DRC9 A4GALT TCEAL4 FAF2 SOS2 NPTXR AGAP1 SEMA4G FASTKD2 TRIM3 CD9
PCLO CREB3 CNR1 ACVR1 CARF LYN MNS1 SMPDL3A GSTM3 BCAP29 LAPTM4A KLHL9 IL6ST RASSF3 FZD1 TECPR2 ZFHX3 PDGFA ADAMTSL4 TMEM177 FAM3C PSD3 SEC22B ITGAV TSPAN14
IRS1 YPEL5 CRIM1 CDC42BPB RNF103 TSLIG3A POFUT1 RUSC2 TPSAB1 BDNF MAEA CECR7 RAPGEF2 SLC5A5 YAP1 TACSTD2 NRIP1 AGL CARMIL1 IDH1 SEPHS2 PIK3C2A HSPB8 HMOX1 CNPY2
RAB29 SNX2 SUOX FKBP2 STAM2 NDUFS1 ZNF12 SULT1B1 PPWD1 SLC38A6 KCNAB1 HMGB3P1 PSG4 ZFHX4 DNAJB2 SRC TWF1 ARHGEF11 PHYH AIMP2 NGRN SRSF6 TFB2M ADAM5 TNFRSF21
LEPROT RIDA MRFAP1L1 COQ2 LRRC17 FBXW11 SLC35B1 AKTIP MASP1 PARVA SRD5A3 ERBB3 ADGRA3 ANKRD6 STK38L UNC13B SRSF8 TMEM165 SLC30A5 GSTP1 SSB FADD CLTA ZNF358 CPM
CYP7B1 FA2H RPL26L1 TSNAX ALDH8A1 CNIH1 FKBP3 ERCC4 DAAM2 CD63 CUL2 CLN5 RAB11FIP5 NPTN ZFAND5 PIP4K2C SMAD1 SLC35C1 RAB2A LIN7C SLC2A4RG CNN3 COQ9 RHOQ YY2
CHPF2 ABCA1 TM9SF2 EMC2 GRB10 YIPF1 CIAPIN1 COLEC10 STT3A SEC62 RALB MAN1A2 DNAJA1 PLPP3 N4BP2L2 POU6F1 SNN CTNNB1 PRSS23 FJX1 WIZ SLC26A4 PPP1CB MAP1B RCBTB1
SEPTIN11 SOCS5 SYT1 KRT9 OR2B2 CLDN17 CD80

Gene set: H9
